receptor internalization involved in canonical Wnt signaling pathway (GO:2000286)
Homo sapiens, miEAA, GO Annotations indirect mature

microRNAs (64):
hsa-miR-101-3p hsa-miR-103a-3p hsa-miR-106a-5p hsa-miR-106b-5p hsa-miR-107 hsa-miR-1238-3p hsa-miR-124-3p hsa-miR-1261 hsa-miR-130a-3p hsa-miR-130b-3p hsa-miR-17-5p hsa-miR-18a-5p hsa-miR-1911-3p hsa-miR-192-5p hsa-miR-194-5p hsa-miR-199a-5p hsa-miR-203a-3p hsa-miR-208a-5p hsa-miR-208b-5p hsa-miR-20a-5p hsa-miR-20b-5p hsa-miR-26b-5p hsa-miR-3140-3p hsa-miR-3201 hsa-miR-338-5p
hsa-miR-33a-5p hsa-miR-34b-5p hsa-miR-34c-5p hsa-miR-3609 hsa-miR-3973 hsa-miR-4277 hsa-miR-4463 hsa-miR-4468 hsa-miR-4514 hsa-miR-4517 hsa-miR-451a hsa-miR-4645-5p hsa-miR-4673 hsa-miR-4691-5p hsa-miR-4692 hsa-miR-4722-5p hsa-miR-4791 hsa-miR-4796-3p hsa-miR-5004-3p hsa-miR-5193 hsa-miR-519d-3p hsa-miR-520g-3p hsa-miR-520h hsa-miR-526b-3p hsa-miR-548ah-5p
hsa-miR-556-5p hsa-miR-584-3p hsa-miR-6165 hsa-miR-627-3p hsa-miR-660-3p hsa-miR-670-3p hsa-miR-6749-3p hsa-miR-6753-5p hsa-miR-6792-3p hsa-miR-7-5p hsa-miR-766-5p hsa-miR-873-5p hsa-miR-92a-3p hsa-miR-93-5p
